Organism: Homo sapiens
Source: Enrichr library DisGeNET
Set type: genes associated with a disease
Resource: https://www.disgenet.org

Genes (41):
NFIX, WDR11, CCDC141, TNFSF11, MMP13, FGF8, RETREG1, SEMA3A, MAP2K1, FGFR1, NSMF, HESX1, TACR3, CA2, PROK2, FLRT3, SNX10, PTEN, CHD7, FGF17, DUSP6, SFRP4, SPRY4, CLCN7, KISS1R,
SCN9A, OFD1, GNAS, TREM2, SOX10, PROKR2, TYROBP, ANOS1, TCIRG1, COL1A1, COL1A2, FEZF1, IL17RD, WNK1, KIF1A, HS6ST1

Gene list: Reduced bone mineral density
